Relations of Homo sapiens CABP1 in MSigDB transcription factor motif sets, through Pathway Commons

CABP1 has its expression controlled by E4F1; MAZ; MYOD1; MYOG; NR1H4; POU3F1; REPIN1; SRF; TFCP2; UBP1.